GO term: negative regulation of satellite cell differentiation
Species: Gallus gallus
Database: Gene Ontology annotations
Description: Any process that stops, prevents or reduces the frequency, rate or extent of satellite cell differentiation.
Identifier: GO:1902725
Synonyms: down regulation of satellite cell differentiation; down-regulation of satellite cell differentiation; downregulation of satellite cell differentiation
Parent terms: is a negative regulation of skeletal muscle cell differentiation
Regulates: negatively regulates skeletal muscle satellite cell differentiation
Aspect: biological process
Evidence codes: IEA electronic annotation; ISS sequence or structural similarity

Genes annotated directly (5):
- MSTN (myostatin): involved in, ISS
- SDC4 (syndecan 4): involved in, ISS
- SIX5 (SIX homeobox 5): involved in, IEA
- EPHB1 (EPH receptor B1): involved in, IEA
- GPC1 (glypican 1): involved in, ISS
